Gene list: GOBP_EPIDERMIS_DEVELOPMENT
Species: Homo sapiens
Database: MSigDB 2026.2.Hs, GO biological process
Description: epidermis development
Exact source: GO:0008544

Members (286):
ABCA12, ACER1, ADAM9, AGPAT2, AKR1C3, ALDH3A2, ALOX12, ALOX12B, ALOX15B, ALOXE3, ALX4, ANKRD24, ANXA1, APCDD1, AQP3, ASAH1, ATP2A2, ATP2C1, ATP7A, BCL2, BCR, BMP4, BNC1, CALML5, CASP14,
CASP3, CCN2, CDH3, CDSN, CERS3, CFAP100, CLDN1, CLDN4, CLIC4, CLRN2, COL17A1, COL7A1, COPS3, CRABP2, CSTA, CTNNB1, CYP27B1, CYSRT1, DCT, DLL1, DLX3, DSC1, DSG1, DSP, EDA2R,
EDAR, ELAPOR2, ELOVL1, EMP1, EPHA2, ERBIN, ERCC2, ERCC3, EREG, ERRFI1, ESRP1, ETV4, EVPL, EXPH5, EXTL3, FA2H, FABP5, FERMT1, FGF7, FGFR2, FLG, FLG2, FLOT2, FOXC1, FOXE1,
FOXI3, FOXN1, FST, FUZ, FZD3, GAL, GATA6, GBA1, GDF3, GJB5, GLI1, GLI2, GNAS, GRHL1, GRHL2, GRHL3, GRXCR1, HDAC1, HDAC2, HDAC3, HES1, HLA-DRB1, HOXA7, HOXB13, HPSE,
HRNR, IFT22, IFT27, IL17A, IL18, IL20, INHBA, IVL, JAG1, JAG2, KCNQ1, KDF1, KLF4, KLF7, KLK14, KLK5, KLK7, KPLCE, KRT1, KRT10, KRT14, KRT15, KRT16, KRT17, KRT2,
KRT25, KRT27, KRT28, KRT3, KRT31, KRT32, KRT34, KRT36, KRT4, KRT5, KRT6A, KRT6B, KRT6C, KRT7, KRT71, KRT72, KRT73, KRT74, KRT75, KRT76, KRT77, KRT78, KRT79, KRT80, KRT81,
KRT82, KRT83, KRT84, KRT85, KRT86, KRT9, KRTAP5-9, KRTAP6-1, KRTAP6-2, KRTAP6-3, KRTDAP, LAMA3, LAMB3, LAMC2, LCE1A, LCE1B, LCE1C, LCE1D, LCE1E, LCE1F, LCE2A, LCE2B, LCE2C, LCE2D, LCE3A,
LCE3B, LCE3C, LCE3D, LCE3E, LCE4A, LCE5A, LCE7A, LIPK, LIPM, LIPN, LORICRIN, LSR, MACROH2A1, MACROH2A2, MAFB, MAFF, MAFG, MANSC4, MED1, MIR125B1, MYO3B, MYO6, NCOA3, NFKBIZ, NME2,
NSUN2, NTF4, NUMA1, OPN3, OVOL1, OVOL2, OVOL3, PAFAH1B1, PDGFA, PDZD7, PI3, PIP5K1A, PITX2, PKP1, PKP3, PLA2G10, PLEC, PLOD1, PLS1, POU2F3, PPARD, PPP3CA, PRKCH, PTHLH, RBP2,
REG3A, REG3G, REST, RHBDF2, ROCK1, ROCK2, S100A7, SCEL, SFN, SFRP4, SGPP1, SHOC2, SLC39A2, SLC39A7, SLC44A4, SLC4A7, SOD1, SOX9, SPINK5, SPINT1, SPRR1A, SPRR1B, SPRR2B, SPRR2D, SPRR2E,
SPRR2F, SPRR2G, SPRR3, SPRR5, SRSF6, ST14, STRC, STS, SULT2B1, SVEP1, TGFB2, TGM1, TGM3, TGM5, TMEM132E, TMEM79, TNF, TP63, TPRN, TRADD, TRIM16, TXNIP, UGCG, USH1C, USH2A,
VDR, WAS, WHRN, WNT10A, WNT16, WNT5A, YBX1, ZBED2, ZFP36, ZFP36L1, ZNF750
